Organism: Homo sapiens
Source: Probes & Drugs

Targets (7):
- ALDH1A1 (aldehyde dehydrogenase 1 family member A1): biochemical pActivity 4.6
- FFP: biochemical pActivity 4.1
- MAPT (microtubule associated protein tau): biochemical pActivity 4.8
- FTL (ferritin light chain): biochemical pActivity 4.45
- GAA (alpha glucosidase): biochemical pActivity 4.65
- FBXO3 (F-box protein 3): biochemical pActivity 4.65
- TGR: biochemical pActivity 4.6

Compound: PD233840
